# myo-inositol de novo biosynthesis

Organism: Homo sapiens
Source: HumanCyc, ConsensusPathDB

Genes (4):
BPNT2, ISYNA1, IMPA2, IMPA1
